Organism: Homo sapiens
Source: Enrichr library GeDiPNet 2023
Set type: genes associated with a disease
Resource: http://gedipnet.bicnirrh.res.in/

Genes (98):
MGP, NEK9, ALDH18A1, TBL2, PIGQ, NRXN1, GPC3, NOTCH1, RIT1, DHCR7, FKTN, WASHC5, NDUFS2, GDF1, G6PC3, CDK13, GTF2IRD1, CLIP2, DCHS1, LIMK1, ZEB2, JAG1, TRAF7, BPTF, ZNF526,
KRAS, RAD21, TTN-AS1, SMAD3, TTN, CHD7, LTBP2, ZNF469, PPP1CB, GPC4, GATA6, TAB2, NOTCH2, MLXIPL, SHOC2, ARHGAP31, MAP2K2, SURF1, SOS1, SARDH, NDUFB8, SOS2, RNF135, WNT4, ACAD8,
PMM2, RFC2, FBN1, SEMA3E, PRDM5, NRAS, STIM1, RAB23, CNTNAP2, PTPN11, BCOR, SMC3, ADAMTS10, FAT4, MAP2K1, FBLN5, PSMD12, USP9X, NEK8, BRAF, CHST3, POLR3A, LZTR1, TMCO1, BAZ1B,
KANSL1, NF1, CDC42, RPL27, GTF2I, MAP3K7, EFEMP2, NDUFAF3, SCO2, CCDC22, MRAS, RAF1, BMP2, CYP24A1, B4GALT7, STRA6, IGFBP7, ENPP1, ZIC3, TBX2, ELN, HRAS, B3GLCT

Gene list: Pulmonary Stenosis
